Organism: Homo sapiens
Source: GenCC gene-disease validity submissions

Genes (2):
- RIMS2 (regulating synaptic membrane exocytosis 2): strong (autosomal recessive, Franklin by Genoox) PMID:32888510
- CABP4 (calcium binding protein 4): strong (autosomal recessive, Labcorp Genetics (formerly Invitae)) PMID:15452577 PMID:16960802; definitive (autosomal recessive, G2P) PMID:16960802 PMID:19074807; definitive (autosomal recessive, ClinGen) PMID:15452577 PMID:16960802

Disease: cone-rod synaptic disorder, congenital nonprogressive
Identifier: MONDO:0012490
